Organism: Mus musculus
Source: DIANA-TarBase v9

Targets supported by HITS-CLIP (1):
Pskh1

microRNA: mmu-miR-3968
